# tRNA pseudouridine(55) synthase activity

Organism: Saccharomyces cerevisiae S288C
Source: Gene Ontology annotations
Aspect: molecular function
Evidence codes: EXP inferred from experiment; IEA electronic annotation

Catalysis of the reaction: uridine(55) in tRNA = pseudouridine(55) in tRNA.

Genes annotated directly (1):
- PUS4 (pseudouridine synthase PUS4): enables, EXP PMID:9358157; IEA

Identifier: GO:0160148
Parent terms: is a tRNA pseudouridine synthase activity
